Organism: Homo sapiens
Source: HGNC gene groups

Members (13):
ARMC8, GID4, GID8, MAEA, MKLN1, RANBP10, RANBP9, RMND5A, RMND5B, RUMY1, SWSAP1, WDR26, YPEL5

Gene group: CTLH complex subunits (GID)
The C-terminal to LisH (CTLH) complex (called the glucose-induced degradation deficient (GID) complex in yeast), is a multi-subunit E3 ligase complex highly conserved from Saccharomyces cerevisiae to humans, with roles in fundamental pathways controlling homeostasis and development in several species. The CTLH complex is characterized by its RING heterodimer, multiple protein interaction domains, and LisH, CTLH, and CRA motifs present on most protein subunits. In humans, RANBP9 (homolog of Gid1), GID8 and ARMC8 (similar to Gid5) act as a scaffold; RMND5A (homolog of Gid2) and MAEA (homolog of Gid9) are the RING heterodimers required for E3 ligase activity; and GID4 (homolog of Gid4) acts a substrate receptor (WDR26, homologue of Gid7, may also act in this role). WDR26 and/or MKLN1 bind RANBP9 and facilitate oligomerization of the complex. Additionally, paralogues of RMND5A and RANBP9, RMND5B and RANBP10 have been implied as human complex members so are included here. Human YPEL5 and its orthologs (Moh1 in yeast) are also part of the complex, but their role is unclear. Key to the activity of the complex, RMND5A/Gid2 and MAEA/Gid9 provide a unique RING domain heterodimer that can bind the E2 enzyme UBE2H (Ubc8 in S. cerevisiae) and stimulate E2-catalyzed Ub transfer to a recruited substrate. References: PMID:39215025, PMID:35682545, PMID:34647674, PMID:24143168.
Identifier: HGNC group 1561
